Organism: Rattus norvegicus
Source: Gene Ontology annotations
Aspect: biological process
Evidence codes: IDA direct assay; IEA electronic annotation; ISO sequence orthology; ISS sequence or structural similarity

Genes annotated directly (5):
- Alox5 (arachidonate 5-lipoxygenase): involved in, ISS; ISO
- Gnb3 (G protein subunit beta 3): involved in, IEA; ISO
- Nr1d1 (nuclear receptor subfamily 1, group D, member 1): involved in, ISS; ISO
- Pparg (peroxisome proliferator-activated receptor gamma): involved in, IDA PMID:10438514
- Ptprq (protein tyrosine phosphatase, receptor type, Q): involved in, ISS; ISO

Genes annotated directly: acts upstream of or within, ISO (13):
- Hes1 (hes family bHLH transcription factor 1)
- Ppard (peroxisome proliferator-activated receptor delta)
- Ift88 (intraflagellar transport 88)
- Atat1 (alpha tubulin acetyltransferase 1)
- Lpin1 (lipin 1)
- Hdac6 (histone deacetylase 6)
- Mex3c (mex-3 RNA binding family member C)
- Taf8 (TATA-box binding protein associated factor 8)
- Sirt2 (sirtuin 2)
- Lep (leptin)
- Alms1 (ALMS1, centrosome and basal body associated protein)
- Mir188 (microRNA 188)
- Wnt10b (Wnt family member 10B)

Genes annotated directly: involved in, ISO (6):
Dlk2, Gps2, Mir181a-1, Mir181a2, Rorc, Tnf

Further genes annotated to more specific terms (147):
Lmo1 Insig1 Tlcd3b Sirt6 Sfrp2 Mtor Pin1 Gdf3 Asxl1 Sh3pxd2b Mmp11 Mecom Wwtr1 Gper1 Trpv4 Rora Ankrd26 Lrp3 Cebpb Tcf7l2 Creb1 Lrp5 Ccdc85b Rarres2 Uchl3
Flcn Dusp10 Bmp2 Mkx Wnt3a Sort1 Klf5 Ptgr3 Mir138-2 Ptgs2 Fndc3b Ehmt1 Adipoq Pim1 Nucb2 Wnt5a Zfpm2 Snai2 Trio Gata2 Appbp2 Stk4 Mir448 Mir106a Dact1
Stk3 Ffar4 Mir125a Dlk1 Ccdc3 Id2 Syap1 Tgfb1 Fermt2 Mir204 Htr2c Mir29b2 Mir29b-3 Zfp36l1 Slc7a10 Ddit3 Mir21 Noct St6gal1 Mapk14 Mir138-1 Trib3 Enpp1 C1ql4 Sfrp1
Axin1 Cmklr1 Vegfa Trpm4 Mir17 Tfe3 Mir128-1 Rreb1 Msx2 Metrnl Igf1 Wdfy2 Smad3 Zfp36l2 Mir27a Wnt1 Mir27b Bbs12 Medag Tph1 Prdm16 Bmp7 Sav1 Wnt5b Tgfb1i1
Aamdc Asxl2 Runx1t1 Cbx4 Mir143 Htr2a Zbtb7c Sult1e1 Dkkl1 Bmal1 Mir128-2 Yap1 Axin2 Akt1 Six1 Zbtb7b Vstm2a Wif1 Carm1 Id4 Xbp1 Napepld Mir29b1 Zfp385a Jag1
Cds1 Foxo1 E2f1 Sod2 Zbtb16 Tmem64 Lmo3 Frzb Sox13 Ncor2 Sirt1 Jdp2 Trib2 Crebl2 Ccn4 Zfp36 Hnrnpu Lrp6 Lpl Fndc5 Zc3h12a Fto

GO term: regulation of fat cell differentiation
Any process that modulates the frequency, rate or extent of adipocyte differentiation.
Identifier: GO:0045598
Synonyms: regulation of adipocyte cell differentiation; regulation of adipocyte differentiation
Parent terms: is a regulation of cell differentiation
Regulates: regulates fat cell differentiation
Child terms with annotated genes: negative regulation of fat cell differentiation (71); positive regulation of fat cell differentiation (80); regulation of brown fat cell differentiation (30)
